PMC8291032-Table 4.Xlsx-Class4Vs3 up-Unnamed 0
Homo sapiens, Enrichr library Rummagene signatures

Study: PMC8291032
Set type: gene sets mined from supplementary tables of open-access papers
Resource: https://rummagene.com/

Labelled up (391):
ACAP1 ACSL5 ADAM19 ADAMTS18 ADAMTS6 ADAP2 AGAP2 AIM2 AKNA ANKRD44 AOAH APBA2 APBB1IP APOBEC3B APOBEC3D APOBEC3F APOBEC3G APOBEC3H APOBR APOL1 APOL2 APOL3 APOL4 ARHGAP11A ARHGAP15
ARHGAP25 ARHGAP30 ARHGAP4 ARHGAP45 ARHGAP9 ASPM B2M BANK1 BATF BCL11B BUB1 C1QB C1QC CAMK4 CARD11 CARMIL2 CCDC141 CCL19 CCL20 CCL21 CCR4 CCR5 CCR7 CD180 CD2
CD226 CD247 CD274 CD28 CD37 CD38 CD3D CD3E CD3G CD4 CD40LG CD48 CD52 CD53 CD6 CD68 CD69 CD70 CD72 CD74 CD79B CD80 CD84 CD86 CD8A
CD8B CD8B2 CD96 CEACAM21 CEP55 CERKL CHRNA6 CIITA CLEC2D CNR2 CORO1A COTL1 CR1 CR1L CTLA4 CXCR3 CXCR4 CXCR6 CYBB CYFIP2 CYP4F22 CYTH4 DOCK10 DOCK11 DOCK2
DOCK8 DOK2 DPEP2 DTHD1 EBI3 EFCAB5 ENOX1 EPSTI1 ERICH4 ETS1 EXOC3L4 FAM78A FAS FASLG FCHO1 FCMR FCRL6 FERMT3 FGD2 FGD3 FGR FMNL3 FOLR2 FOLR3 FYB1
FYN GBP1 GBP2 GBP3 GBP5 GIMAP4 GIMAP5 GIMAP7 GMFG GNGT2 GPA33 GPR132 GPR171 GPR174 GPR183 GPR25 GPR65 GPRIN3 GPSM3 GRAP2 GTSF1 GZMA GZMB GZMH GZMK
GZMM H2BC13 H4C1 H4C11 H4C12 H4C13 H4C14 H4C15 H4C16 H4C2 H4C3 H4C4 H4C5 H4C6 H4C8 H4C9 HAPLN3 HAVCR2 HCLS1 HCST HLA-DMA HLA-DMB HLA-DOA HLA-DOB HLA-DQA1
HLA-DQA2 HLA-DRA HMMR HOXB3 HOXC4 HSF5 HVCN1 IGF2BP3 IKZF1 IKZF3 IL10RA IL12A IL12RB1 IL12RB2 IL18 IL18RAP IL24 IL2RB IL4I1 IL6R IL7 IL7R IPCEF1 IRAG2 IRF1
IRF8 ITGA4 ITGAL ITGAX ITGB2 ITK JAK3 JAKMIP1 KCNAB2 KIF21B KIF4A KIF4B KLRB1 KYNU LAIR1 LAIR2 LAPTM5 LAT LAX1 LCK LCP1 LCP2 LEF1 LGALS2 LILRA1
LILRA2 LILRA3 LILRA4 LILRA6 LILRB1 LILRB2 LILRB5 LIMD2 LMNB1 LRRC15 LRRC18 LST1 LTB LTF MAP4K1 MARCHF1 MCF2 MCOLN2 MFNG MKI67 MMP20 MNDA MPEG1 MS4A1 MUC3A
MUC3B MYO1F MYO1G NABP1 NCKAP1L NDC80 NELL2 NIBAN3 NKG7 NLRC5 NMNAT2 NPL NUF2 OASL ORC6 P2RY10 PARP14 PARVG PATL2 PBX4 PCED1B PDCD1LG2 PIK3CD PIK3R5 PIPOX
PLEK POU2F2 PRDM1 PREX1 PRF1 PRKCB PRKCQ PSMB8 PSMB9 PSTPIP1 PTGDR PTPN22 PTPN7 PTPRC PTPRCAP PTPRO PYHIN1 RAC2 RASAL3 RASGRF1 RASGRP1 RASGRP2 RASSF2 RCSD1 RELT
RIPOR2 ROBO2 RUBCNL S1PR4 SAMD3 SAMD9L SAMSN1 SASH3 SCIMP SCML4 SELL SELPLG SEPTIN1 SERPINB9 SEZ6 SH2D1A SH2D2A SH2D3C SHCBP1 SHISAL2A SIGLEC10 SIGLEC11 SIGLEC16 SIRPB1 SIRPG
SIT1 SLA SLA2 SLAMF6 SLAMF8 SLC12A3 SLC16A6 SLC1A3 SLC24A5 SLFN12 SLFN12L SLFN14 SMTNL1 SNX10 SNX20 SP140 SP140L SPIB SPIC SPN SPOCK2 ST18 ST8SIA1 STAT1 STAT4
STK10 TAP1 TAP2 TAS2R41 TBC1D10C TBX21 TESPA1 TF TFEC THEMIS TIGIT TIPE2 TMC8 TMEM156 TNFRSF13C TNFRSF1B TNFRSF9 TNFSF13B TNFSF8 TOX TOX2 TRAF1 TRAF3IP3 TRAT1 TSBP1
TXLNB TYMP UBASH3A UBE2C VAV1 VCAM1 WARS1 WAS WDFY4 WNT10B XCL1 XCL2 XCR1 ZAP70 ZC3H12D ZNF831
